Organism: Homo sapiens
Source: DisGeNET, all sources
Class: Disease or Syndrome

Score 0.3 or more (1):
GNE

Score below 0.1, mostly text-mined (83):
- TARDBP (TAR DNA binding protein)
- SQSTM1 (sequestosome 1)
- APOE (apolipoprotein E)
- APP (amyloid beta precursor protein)
- HLA-DRB1 (major histocompatibility complex, class II, DR beta 1)
- NT5C1A (5'-nucleotidase, cytosolic IA)
- GTF2H1 (general transcription factor IIH subunit 1)
- PRNP (prion protein (Kanno blood group))
- TOMM40 (translocase of outer mitochondrial membrane 40)
- KHDRBS1 (KH RNA binding domain containing, signal transduction associated 1)
- NUP62 (nucleoporin 62)
- DCTN4 (dynactin subunit 4)
- SERPINA3 (serpin family A member 3)
- MSTN (myostatin)
- IL1B (interleukin 1 beta)
- MAPT (microtubule associated protein tau)
- TLR3 (toll like receptor 3)
- VCP (valosin containing protein)
- CNBP (CCHC-type zinc finger nucleic acid binding protein)
- BACE1 (beta-secretase 1)
- ACLY (ATP citrate lyase)
- ACTB (actin beta)
- ACTG1 (actin gamma 1)
- ACTG2 (actin gamma 2, smooth muscle)
- ATF4 (activating transcription factor 4)
- CAPN3 (calpain 3)
- CAV1 (caveolin 1)
- CD47 (CD47 molecule)
- CRYAB (crystallin alpha B)
- CST3 (cystatin C)
- DDIT3 (DNA damage inducible transcript 3)
- ELK1 (ETS transcription factor ELK1)
- CXCR3 (C-X-C motif chemokine receptor 3)
- GSN (gelsolin)
- H1-0 (H1.0 linker histone)
- H2AX (H2A.X variant histone)
- HLA-B (major histocompatibility complex, class I, B)
- HLA-DRB3 (major histocompatibility complex, class II, DR beta 3)
- CXCL10 (C-X-C motif chemokine ligand 10)
- LMNA (lamin A/C)
- NBR1 (NBR1 autophagy cargo receptor)
- CXCL9 (C-X-C motif chemokine ligand 9)
- MYH2 (myosin heavy chain 2)
- NOS2 (nitric oxide synthase 2)
- NOTCH4 (notch receptor 4)
- PHF1 (PHD finger protein 1)
- PSEN1 (presenilin 1)
- CXCL11 (C-X-C motif chemokine ligand 11)
- SOD1 (superoxide dismutase 1)
- TCP1 (t-complex 1)
- TGM2 (transglutaminase 2)
- THBS1 (thrombospondin 1)
- TIMP1 (TIMP metallopeptidase inhibitor 1)
- TLR4 (toll like receptor 4)
- CRISP2 (cysteine rich secretory protein 2)
- TTR (transthyretin)
- UBB (ubiquitin B)
- XBP1 (X-box binding protein 1)
- CXCR4 (C-X-C motif chemokine receptor 4)
- DYSF (dysferlin)
- FHL5 (four and a half LIM domains 5)
- OPTN (optineurin)
- FST (follistatin)
- TREX1 (three prime repair exonuclease 1)
- ACOT7 (acyl-CoA thioesterase 7)
- ATF6 (activating transcription factor 6)
- KCNH4 (potassium voltage-gated channel subfamily H member 4)
- BACE2 (beta-secretase 2)
- ISYNA1 (inositol-3-phosphate synthase 1)
- TLR9 (toll like receptor 9)
- DEFB103B (defensin beta 103B)
- BTNL2 (butyrophilin like 2)
- FYCO1 (FYVE and coiled-coil domain autophagy adaptor 1)
- SPZ1 (spermatogenic leucine zipper 1)
- RBM45 (RNA binding motif protein 45)
- KCNH8 (potassium voltage-gated channel subfamily H member 8)
- PRSS55 (serine protease 55)
- ACTBL2 (actin beta like 2)
- DEFB103A (defensin beta 103A)
- POTEKP (POTE ankyrin domain family member K, pseudogene)
- POTEM (POTE ankyrin domain family member M)
- POTEF (POTE ankyrin domain family member F)
- BACE1-AS (BACE1 antisense RNA)

Disease: Inclusion Body Myopathy, Sporadic
UMLS: C0751713
